transmembrane transporter complex
Escherichia coli K-12, Gene Ontology annotations

A transmembrane protein complex which enables the transfer of a substance from one side of a membrane to the other.

Identifier: GO:1902495
Parent terms: is a membrane protein complex; is a transporter complex
Child terms with annotated genes: cytochrome o ubiquinol oxidase complex (4); monoatomic ion channel complex (10); respiratory chain complex I (13); curli secretion complex (3); ATPase dependent transmembrane transport complex (193); methionine-importing complex (3); potassium:proton antiporter complex (8); macrolide transmembrane transporter complex (3); EmrE multidrug transporter complex (1); efflux pump complex (14)
Aspect: cellular component
Evidence codes: IBA biological aspect of ancestor; IEA electronic annotation; IPI physical interaction; NAS non-traceable author statement

Genes annotated directly (45):
- frwD (putative PTS enzyme IIB component FrwD): part of, NAS PMID:7773398
- ygaH (L-valine exporter, YgaH component): part of, NAS PMID:17463081
- frvA (putative PTS enzyme IIA component FrvA): part of, NAS PMID:8019415
- srlB (sorbitol-specific PTS enzyme IIA component): part of, NAS PMID:1100608
- ygaZ (L-valine exporter, YgaZ component): part of, NAS PMID:17463081
- chbB (N,N'-diacetylchitobiose-specific PTS enzyme IIB component): part of, NAS PMID:10913117
- fruB (fructose-specific PTS multiphosphoryl transfer protein FruB): part of, IPI PMID:8626640; IBA
- srlA (sorbitol-specific PTS enzyme IIC2 component): part of, NAS PMID:1100608
- macB (ABC-type tripartite efflux pump ATP binding/membrane subunit): part of, IEA
- sgcA (putative PTS enzyme IIA component SgcA): part of, NAS PMID:1100608
- tonB (Ton complex subunit TonB): part of, NAS PMID:12618451; NAS PMID:12746439; NAS PMID:16741124; NAS PMID:20420522; 4 more
- fecA (ferric citrate outer membrane transporter): part of, NAS PMID:12618451
- sgcC (putative PTS enzyme IIC component SgcC): part of, NAS PMID:1100608
- btuB (cobalamin outer membrane transporter): part of, NAS PMID:16741124
- fhuA (ferrichrome outer membrane transporter/phage receptor): part of, NAS PMID:9353297
- ulaA (L-ascorbate specific PTS enzyme IIC component): part of, NAS PMID:12644495
- ptsA (putative PTS multiphosphoryl transfer protein PtsA): part of, NAS PMID:7773398
- sgcB (putative PTS enzyme IIB component SgcB): part of, NAS PMID:1100608
- crr (Enzyme IIA(Glc)): part of, IPI PMID:12716891
- cirA (Fe-catecholate outer membrane transporter CirA): part of, NAS PMID:2139424
- fhuE (ferric coprogen/ferric rhodotorulic acid outer membrane transporter): part of, NAS PMID:2162465
- ptsG (glucose-specific PTS enzyme IIBC component): part of, IPI PMID:12716891
- gatB (galactitol-specific PTS enzyme IIB component): part of, NAS PMID:1100608
- ulaC (L-ascorbate specific PTS enzyme IIA component): part of, NAS PMID:12644495
- chbA (N,N'-diacetylchitobiose-specific PTS enzyme IIA component): part of, NAS PMID:10913117
- chbC (N,N'-diacetylchitobiose-specific PTS enzyme IIC component): part of, NAS PMID:10913117
- srlE (sorbitol-specific PTS enzyme IIBC1 component): part of, NAS PMID:1100608
- ulaB (L-ascorbate specific PTS enzyme IIB component): part of, NAS PMID:12644495
- fepA (ferric enterobactin outer membrane transporter): part of, NAS PMID:28264993
- manX (mannose-specific PTS enzyme IIAB component): part of, IPI PMID:2951378; IBA
- frwC (putative PTS enzyme IIC component FrwC): part of, NAS PMID:7773398
- mtlA (mannitol-specific PTS enzyme IICBA component): part of, IBA
- pqqU (pyrroloquinoline quinone outer membrane transporter): part of, NAS PMID:20420522
- frwB (putative PTS enzyme IIB component FrwB): part of, NAS PMID:7773398
- exbD (Ton complex subunit ExbD): part of, NAS PMID:12618451; NAS PMID:12746439; NAS PMID:16741124; NAS PMID:20420522; 4 more
- fiu (Fe catecholate outer membrane transporter Fiu): part of, NAS PMID:12746439
- mdtI (multidrug/spermidine efflux pump membrane subunit MdtI): part of, IPI PMID:18039771
- fruA (fructose-specific PTS multiphosphoryl transfer protein FruA): part of, IPI PMID:8626640
- frvB (putative PTS enzyme IIBC component FrvB): part of, NAS PMID:8019415
- exbB (Ton complex subunit ExbB): part of, NAS PMID:12618451; NAS PMID:12746439; NAS PMID:16741124; NAS PMID:20420522; 4 more
- yadI (putative PTS enzyme IIA component YadI): part of, IBA
- manY (mannose-specific PTS enzyme IIC component): part of, IPI PMID:2951378
- manZ (mannose-specific PTS enzyme IID component): part of, IPI PMID:2951378
- gatA (galactitol-specific PTS enzyme IIA component): part of, NAS PMID:1100608
- mdtJ (multidrug/spermidine efflux pump membrane subunit MdtJ): part of, IPI PMID:18039771

Further genes annotated to more specific terms (241):
metN, alsA, potA, yejF, nikE, ynjC, dppD, lolD, potG, araG, ddpF, ydcU, emrY, ynjB, btuC, ccmA, atpG, acrA, hisP, gsiB, modF, kdpB, atpD, ugpA, gltI,
hisJ, phnD, artI, osmF, ssuB, pstC, nuoC, emrB, gltJ, lolE, sapF, lptG, artP, atpA, yadH, nuoA, ddpD, lptB, znuB, emrE, ssuC, yphD, ybhS, nikA, ytfT,
potF, nuoK, ccmB, mglA, acrF, nuoI, znuC, thiB, glnP, glnH, proW, btuF, mdtB, rbsB, gsiA, nuoB, oppF, macA, kdpA, dppA, nuoG, mdtC, acrE, fhuB, alsC,
ydcT, fepD, tauA, xylF, kdpF, oppA, ytfQ, ydcV, gltL, livJ, oppC, yejE, kefF, hisQ, pstB, cydC, acrD, tcyN, ugpB, ccmE, yphE, yojI, malE, artQ, ugpC,
sapD, pstS, sapA, proV, emrK, znuA, cyoD, cyoC, oppB, yphF, cysU, kefC, yehX, msbA, fecE, lsrA, nuoM, fhuC, csgF, ydcS, ssuA, yehY, kefB, araH, modC,
ycjO, gsiC, cydD, lsrC, nuoF, atpC, yhdX, fecB, mdtA, metQ, alsB, kdpC, afuC, cyoA, ycjN, ygiS, modB, ugpE, ddpA, tcyL, lptF, cyoB, yjfF, nikC, nikB,
yhdZ, cysP, ybhF, csgG, sapC, dppB, hisM, dppF, modA, artM, argT, yehW, oppD, mglC, atpB, ddpB, rbsA, potH, fepG, tcyJ, artJ, fecC, cysW, tauB, ccmC,
livH, mppA, cysA, btuD, fliI, gltK, kefG, proX, thiP, fhuD, ytfR, yejB, dppC, fepC, tolC, nuoE, malK, yhdY, yejA, rbsC, livF, tauC, potB, sapB, xylG,
atpE, potC, livK, xylH, potI, fecD, nikD, malG, lsrB, ycjP, metI, nuoJ, lsrD, atpF, araF, emrA, fetA, fepB, ddpC, malF, pstA, gsiD, lolC, ybhR, fetB,
sbp, atpH, csgE, livM, mglB, nuoN, ynjD, nuoH, ompF, nuoL, thiQ, mlaE, livG, acrB, ccmD, glnQ
